positive regulation of TORC2 signaling
Gallus gallus, Gene Ontology annotations

Any process that activates or increases the frequency, rate or extent of TORC2 signaling.

Identifier: GO:1904515
Synonyms: positive regulation of TORC2 signal transduction; up regulation of TORC2 signal transduction; up regulation of TORC2 signaling; up-regulation of TORC2 signal transduction; up-regulation of TORC2 signaling; upregulation of TORC2 signal transduction
Parent terms: is a positive regulation of TOR signaling; is a regulation of TORC2 signaling
Regulates: positively regulates TORC2 signaling
Aspect: biological process
Evidence codes: IEA electronic annotation

Genes annotated directly (3):
- EP300 (E1A binding protein p300): involved in, IEA
- OTUD7B (OTU deubiquitinase 7B): involved in, IEA
- NCKAP1L (NCK associated protein 1 like): involved in, IEA
